# phosphatidylinositol phosphate binding

Organism: Homo sapiens
Source: Harmonizome dataset GO Molecular Function Annotations 2025
Set type: molecular function
Association: gene-molecular function associations from curated gene annotations
Measurement: association by literature curation

Interacting selectively and non-covalently with phosphatidylinositol phosphate. (Gene Ontology, GO_1901981)

Genes (113):
PLEKHA5 GSDMC AKT1 ARFIP2 ZFYVE19 PLEKHA3 GSDMA HIP1 RBSN VPS13B PLA2G4A RUBCNL GAP43 DENND1A SNX24 RNF34 LAPTM4B PARD3 PTGES2 PLEKHB2 SH3PXD2B IQGAP1 TTPAL DENND1C BTK
OBSCN GAB2 NCF4 FERMT2 ATG2B RUFY4 GSDMB MAPT MAPKAP1 SNX20 CYTH3 OSBP COMMD1 JPH2 ADAP2 FCHSD2 LANCL2 SNX21 RAG2 PLEKHN1 NLRP3 GSDMD OSBPL8 ANXA8L1 MYO1G
SNX11 ZFYVE16 DNM1 CERT1 CLVS2 KCNH1 WASHC2A WASHC2C WIPI2 CLVS1 RUBCN PLEKHA4 SNX13 SNX12 SESTD1 MYO1B GOLPH3 WDR45 ARFIP1 PIRT PLCZ1 FUNDC2 TECPR1 HIP1R RACGAP1
SAP30L TOM1 ADAP1 KIF16B ANKFY1 SNX27 DENND1B SNX4 DAB2IP PLEKHA8 PLEKHF1 OSBPL5 PLA2G4E PHLDA3 SNX10 VEPH1 SNX3 WDR45B ZFYVE26 ARAP3 RCSD1 SNX22 WIPI1 OGT ARHGAP9
GOLPH3L IQGAP2 ZFYVE28 DAPP1 ZFYVE1 ARAP2 RLBP1 MYO10 TTPA BBS5 ARAP1 ATG2A RPH3A

Link: http://amigo.geneontology.org/amigo/term/GO:1901981
